oxidoreductase activity, acting on NAD(P)H
Candida parapsilosis CDC317, Gene Ontology annotations

Catalysis of an oxidation-reduction (redox) reaction in which NADH or NADPH acts as a hydrogen or electron donor and reduces a hydrogen or electron acceptor.

Identifier: GO:0016651
Parent terms: is a oxidoreductase activity
Child terms with annotated genes: NADH dehydrogenase activity (9); NADPH dehydrogenase activity (2); oxidoreductase activity, acting on NAD(P)H as acceptor (2); oxidoreductase activity, acting on NAD(P)H, quinone or similar compound as acceptor (12)
Aspect: molecular function
Evidence codes: IEA electronic annotation

Genes annotated directly: enables, IEA (9):
ALI1, COX15, CPAR2_200690, CPAR2_405440, CPAR2_801570, CPAR2_802250, CPAR2_802260, nad4L, NUC2

Further genes annotated to more specific terms (15):
CapafMp11, CPAR2_207830, CPAR2_406810, CPAR2_406820, CPAR2_406830, CPAR2_802640, CPR-C1, CPR-C2, FESUR1, nad3, nad4, nad5, NDH51, OYE32, YCP4
